positive regulation of innate immune response
Homo sapiens, miEAA, miRPathDB GO Biological process mature

microRNAs (22):
hsa-miR-100-5p, hsa-miR-130a-3p, hsa-miR-132-3p, hsa-miR-142-3p, hsa-miR-145-5p, hsa-miR-146a-5p, hsa-miR-148a-3p, hsa-miR-149-5p, hsa-miR-200b-3p, hsa-miR-200c-3p, hsa-miR-206, hsa-miR-21-5p, hsa-miR-26a-5p, hsa-miR-29b-3p, hsa-miR-301a-3p, hsa-miR-301b-3p, hsa-miR-331-3p, hsa-miR-3675-5p, hsa-miR-376c-3p, hsa-miR-429, hsa-miR-4295, hsa-miR-96-5p
